GO term: stem cell fate commitment
Species: Danio rerio
Database: Gene Ontology annotations
Description: The process in which the developmental fate of a cell becomes restricted such that it will develop into a stem cell.
Identifier: GO:0048865
Parent terms: is a cell fate commitment; part of stem cell differentiation
Child terms with annotated genes: neural crest cell fate commitment (5); stem cell fate specification (5)
Aspect: biological process
Evidence codes: IMP mutant phenotype

Genes annotated directly (1):
- kita (KIT proto-oncogene, receptor tyrosine kinase a): acts upstream of or within, IMP PMID:23364331

Further genes annotated to more specific terms (5):
- tfec (transcription factor EC)
- wnt8a (wingless-type MMTV integration site family, member 8a)
- tfap2a (transcription factor AP-2 alpha)
- kat6a (lysine acetyltransferase 6A)
- cnbpa (CCHC-type zinc finger, nucleic acid binding protein a)
